GeneSigDB Published Gene Signatures
Organism: Homo sapiens
Source: Harmonizome
Gene signatures reported in the literature that were derived from analysis of transcriptomic or proteomic data

## 18722011-SuppTable2h
Genes: CAMKK2, CDK19, MAPK6, PRKCD, TFG

## 15812645-Table2c
Genes: ALAS2, CP

## 15812645-Table2b
Genes: ARHGEF28, AXL, HOXA11, NKX2-8

## 19455244-Table1
Genes: DEPDC1, DTL, FAM111B, UBE2R2, ZNF385B

## 16585964-SuppTable6
Genes: ARG2, ACOD1, NCF1, NCF4, NOS2, PLEK

## 15609407-Table1
Genes: ACTR2, CAPZA1, DCTN4, MAP1LC3B, SYNC

## 18722011-SuppTable2g
Genes: PDE2A, RAB5B, RTN1, VAV1

## 16780769-Table2
Genes: FCMR, MGST1

## 11895757-Table3
Genes: EWSR1, GPCPD1, IMPDH2, LDHB, PPP2R1B, RPL27

## 19930681-Table2-4
Genes: ESR1, MMP11

## 20502458-TableS6d
Genes: GPRASP2, MEDAG, RNASEH1

## 16752223-Table4
Genes: ABCA1, ABCA12, ABCC5

## 15548695-Table3b
Genes: PAK6-AS1, CDK10, CDKN1B, CDKN1C, PAK4, PAK6

## 17464315-Table1
Genes: ADGRG2, ANK1, S100A3, TNXA, CCN5

## 20421987-TableS3
Genes: AGER, CA4, FAM107A, GKN2, TOP2A

## 18317805-Table1
Genes: ACTB, B2M, GAPDH, TBP

## 15150126-Table2
Genes: DDB2, LGALS1, NMT2, PSPC1

## 19726060-Figure4a
Genes: FGF2, MMP1, THBS1, THBS2, TIMP3

## 15705887-Table2
Genes: CALCR, NDRG2, PSMB8, SKP1

## 15793299-TableB
Genes: HLA-DMB, IGHG1, JCHAIN, SLPI

## 16437679-Table1
Genes: CCL27, CCR1, IL18RAP, LRP4, SCARF1, TNFAIP1

## 11733578-Figure5
Genes: CD52, CD63, ILK, SET

## 16909099-SuppTable4
Genes: ETV1, KIR2DS4, LHX2, MAGEA3, MBD1, MET

## 18722011-SuppTable2c
Genes: ADAM10, ICAM1

## 17635002-SuppTable2
Genes: IGF1, IGF2, IGFBP2, IGFBP3

## 11906190-Table3b
Genes: CSNK2A1

## 15543619-Table2
Genes: FGFR1, HNRNPL, KPNB1, NFIC, STAT4

## 15870177-TableS1b
Genes: CX3CL1, CXCL1, LTA, PTGS2

## 17885619-Table5b
Genes: CD36, COLEC12, FUCA1, HTRA1, KCNMA1, MAFB

## 15073102-Table1a
Genes: BBC3, FGF18, FLT1, GSTM3, MS4A7, TGFB3

